# ZNF77 (zinc finger protein 77)

Organism: Homo sapiens
Source: ChEA3, Enrichr query co-occurrence library
Content: the 300 genes that most often appear with the factor in gene lists submitted for enrichment analysis

Co-occurring genes (299):
EGR1, HOOK2, ZNF57, LRIG1, PXDN, GADD45B, CTDSP2, NCOA3, SMIM29, DDIT4, HHAT, MKNK2, ARID5B, PMEPA1, MELTF, BHLHE40, JUN, CIRBP, GNPDA1, FOS, ZNF555, NEURL1, TLE2, GDF15, SOX4,
DUSP12, FEM1C, PRNP, LDLR, EFNA2, ITM2C, COLEC11, AURKB, ID3, ATF3, PKN1, FANCA, PITRM1, THBS1, HMOX1, TCF7L1, RGS2, CHD6, PIGU, TXNIP, MYC, GATD3, POLR1G, IRF2BP2, DUSP5,
DOT1L, PGF, SERPINB8, VSIG2, ERRFI1, LONP1, ZNF823, ID1, GADD45A, UHRF1, ABCA7, ABCA1, FOSL2, DLEC1, DDR2, MAFB, CELSR1, CXCL10, IRS2, IRF1, NFIA, KLF9, NREP, JAG1, SPRY1,
FZD9, MLF2, KLF10, POPDC1, EEF2, SOCS2, KIF11, ZNF700, ZNF554, ZNF100, PTPRS, GABARAPL1, FOSB, FGFR1, CPEB4, ZSWIM6, EFNB2, IER2, DPYSL2, ZNF107, EPHA2, ARID3A, BTG2, ETS1, BAMBI,
ZNF608, NFIC, KLF6, SRCAP, ZFP36L2, PRAG1, IFI6, MRTFA, TOB1, KIF14, POLR1B, OSER1, ZFP36L1, CXXC5, KDM4B, ZFHX3, SLC7A5, HYAL1, MIDN, TRIB1, GNA11, CD44, CXCR4, TRAPPC9, CFLAR,
TRIB3, TSC22D3, PHLDA1, CENPV, TRIB2, FBXO32, PLPPR3, JARID2, TRAF3, INSIG1, SGK1, TFAP4, IRS1, RHOB, POLR2D, ZNF92, LFNG, ETV5, CHEK2, MXD1, PCDHGA5, TNS3, KDM6B, NFIB, BCL11A,
TCF7L2, PMAIP1, CCN1, BACH2, SESN2, GPAT3, DHX8, RHPN2, SERTAD2, NFIL3, MALAT1, UCP2, SLC7A11, DDOST, ARRDC4, MYB, NXN, FZD2, H1-2, GCNT1, HMGCS1, PTP4A3, UBE2T, PRKCSH, DHRS3,
ADM, CCND1, PCDHB16, AHNAK, LMNB2, FOXO1, TENT5C, LEF1, SLIT2, FOXC1, MPND, TGIF1, ASPM, FOXP1, LTBP4, SERTAD1, NT5E, PGAP3, KLF11, KHSRP, NR1D2, KLHL24, HES4, MT1X, MAP2K3,
TOX2, NR4A2, CEBPB, CADPS2, AXL, ASF1B, FOXO3, BCL6, ZNF184, MICA, NRARP, UBE2C, MAT2A, KLF13, MTUS1, DUSP6, DDIT3, CD83, MYLIP, TP53INP2, PDPK1, CBX4, MARCKSL1, HSPB1, FSCN1,
DNAJB1, MT2A, BTG1, STC2, ID2, LYST, H2AC6, ETS2, PRKCE, BAIAP2, E2F2, JUNB, NOTCH1, IER5L, SLC25A25, EFNA1, MCL1, MEX3B, NFIX, MRPS7, FASN, RRM2, LGMN, GFOD1, ABCB1,
ZNF585B, ZNF627, SPRY2, TRAF4, PBX1, DUSP10, STAT1, RGS16, MCM2, CDC7, ACTB, FBXO31, IRF4, MX1, ZNF557, ATOSA, ARID3B, BBC3, HECA, PARD6B, CNN3, KIF2C, CCND2, MRPS12, NRP1,
REEP6, CDCA7L, ARRDC3, SOAT2, ATF7IP2, LAMP3, TNFRSF12A, TNFRSF21, TM7SF2, RGCC, AHNAK2, MOB3A, ITPR2, IRF8, DNMT3A, NFKBIA, PTCH1, TNFRSF10B, GLDC, ZNF441, ZNF101, ZNF83, CDKN1A, BCL3
